GO term: P-type calcium transporter activity involved in regulation of postsynaptic cytosolic calcium ion concentration
Species: Homo sapiens
Database: Gene Ontology annotations
Description: A calcium-transporting P-type ATPase activity involved in regulation of postsynaptic cytosolic calcium ion concentration.
Identifier: GO:1905059
Synonyms: ATP phosphohydrolase (Ca2+-transporting) involved in regulation of postsynaptic cytosolic calcium ion concentration; ATPase-coupled calcium ion transmembrane transporter activity involved in regulation of postsynaptic cytosolic calcium levels; Ca(2+)-transporting ATPase activity involved in regulation of postsynaptic cytosolic calcium ion concentration; Ca2+-pumping ATPase activity involved in regulation of postsynaptic cytosolic calcium ion concentration; Ca2+-transporting ATPase activity involved in regulation of postsynaptic cytosolic calcium ion concentration; calcium transporting ATPase activity involved in regulation of postsynaptic cytosolic calcium ion concentration
Parent terms: is a P-type calcium transporter activity
Aspect: molecular function
Evidence codes: IDA direct assay; IMP mutant phenotype; NAS non-traceable author statement

Genes annotated directly (1):
- ATP2B2 (ATPase plasma membrane Ca2+ transporting 2): enables, IDA (occurs in glutamatergic synapse; occurs in brain) PMID:7929331; IDA (occurs in GABA-ergic synapse; occurs in brain) PMID:7929331; IMP (occurs in glutamatergic synapse; occurs in brain) PMID:7929331; IMP (occurs in GABA-ergic synapse; occurs in brain) PMID:7929331; 2 more
